# PIF3 (phytochrome interacting factor 3) (part 2 of 2)

Organism: Arabidopsis thaliana
Source: UniBind robust binding sites
Method: ChIP-seq peaks with a well-placed motif match, within 1000 bases of a transcription start site

Genes with a site, most supported first, continued:
AT3G04555, AT3G23605, DSPTP1, KINESIN-12B, SBP3, AT3G23840, AT3G23930, AT3G23955, AT3G24030, AT3G24490, PRT1, AT3G04825, AT3G24860, AT3G24929, ERD2B, FKBP15-1, AT3G04925, SK15, IDL1, AT3G25700, EDF3, PP2AA2, AT3G25880, NIMIN-2, AT3G26010,
CYP71B23, AT3G26395, EIF4B1, AT3G26445, PHT2;1, ARO4, GAPA, AT3G26670, SNM1, MEF14, AT3G26950, TOM20-3, AT3G27120, AT3G27240, G6PD5, AT3G27330, AT3G05245, AT3G27473, AT3G27475, AOX1C, AT3G27630, RST1, AT3G05285, CARA, EMB3123,
AT3G27825, RPL12-A, AT3G05325, AT3G05335, AT3G05355, AT3G27865, AT3G27906, KLCR2, AT3G05535, MYB30, AT3G28956, AT3G28958, CM1, AT3G05945, AT3G05995, AT3G06355, AT3G41979, DAYSLEEPER, TES, AT3G43580, AT3G44100, AT3G06765, NIT1, AT3G06795, AT3G06805,
AT3G44400, AT3G44405, AT3G44430, AT3G44435, AT3G44785, AT3G44790, AT3G45030, AT3G45230, AT3G07085, AT3G45638, RABE1c, UTR5, AT3G46430, CRR2, PHT4;3, AT3G47070, AT3G47190, AT3G47490, SRO4, AT3G47850, SUO, AT3G48210, AT3G48275, PIMT1, AT3G07975,
AT3G48660, IDN2, AT3G48835, AT3G49000, AT3G08025, AT3G49115, AT3G49460, NACA2, AT3G08065, AT3G49560, AT3G08080, RLP44, AT3G49770, AT3G49800, VFB2, PEN3, AT3G50230, KICP-02, CEN2, HR1, AT3G50685, HB28, AT3G08175, AT3G51075, GATA6,
AT3G51280, AT3G08190, AT3G51370, YLS2, FER, NPU, AT3G08205, AT3G51700, AT3G51710, ATG2, EM1, AT3G52110, GR1, AT3G08245, AT3G52130, NOXY38, PSRP2, AT3G52320, OEP7, AT3G08275, UBQ1, AT3G08280, ACA1, FK, AT3G52941,
AT3G52950, CYP71B32, AT3G53370, AT3G53380, AT3G53390, AT3G53430, AT3G53440, AT3G08345, AT3G53930, AT3G53980, AT3G54100, PUMP1, AT3G54240, AT3G08390, AT3G08395, AT3G54440, AT3G54460, ARP1, AT3G55070, AT3G55080, AT3G55160, UBC14, TPI, AT3G08515, AT3G55520,
AT3G55680, AT3G55690, LAF3, AT3G56020, AT3G56030, AT3G56050, ALPHA-SNAP2, AT3G56210, AT3G56350, AT3G56360, ALPHA-SNAP1, CYP94D2, BZIP49, AT3G08745, AT3G08755, SDP1-LIKE, AT3G08875, BG1, AT3G57280, AT3G08905, AT3G57540, AT3G57590, AT3G08975, AT3G57710, AT3G57720,
AT3G57810, SCE1, AT3G57930, AT3G57940, AT3G58020, AT3G09045, AT3G58220, AT3G58230, AT3G58520, AT3G58530, CSY2, AT3G58760, AT3G58820, AT3G58940, AT3G59150, AT3G09195, AT3G59190, TXR1, AT3G59290, AT3G59430, AT3G59435, AT3G59450, AT3G59540, SYN3, AT3G59570,
OASC, SK5, AT3G09355, AT3G60110, BGLU16, AT3G60238, AT3G60286, AT3G60290, AT3G60380, SHOT1, DUO1, AT3G60510, AT3G09415, AT3G09425, AT3G09435, AT3G60540, TTN1, AT3G60750, AT3G60780, AT3G60800, AT3G60805, AT3G60810, PBF1, ARP7, AT3G60960,
AT3G61090, AT3G61198, MIR8182, AT3G61260, AT3G61270, AT3G09645, AT3G61360, AT3G61370, AT3G61560, AT3G09695, AT3G61700, AT3G61800, RS31, AT3G61870, AT3G61960, GLP10, ROC4, AT3G62050, AT3G62080, PIL2, AT3G62120, LCD, AT3G62160, AT3G62310, AT3G62320,
TBL6, AT3G62400, AT3G62528, AT3G62530, ATERDJ3B, MYB11, AT3G62640, AT3G62650, AT3G62730, AT3G62735, BGLU7, AT3G62900, APG3, AT3G62920, AT3G63050, AT3G63052, EDL3, AT3G63070, OEP6, FAP1, AT3G63215, AT3G63290, AT3G63340, AT-HSFA7B, AT3G63360,
OTP86, APG1, GG1, AT3G63450, AT3G63460, scpl40, CCD1, SD3, AT4G00030, MEE44, AT4G00085, AT4G00090, EDA34, HAM3, AT4G00170, AT4G00200, LBD31, AT4G03535, AT4G03545, MEE50, AT4G00300, AT4G00500, AT4G00520, AT4G00530, DGD2,
AT4G00585, AT4G00590, KEA2, FRI, ADF8, ULP1B, BSK3, LIF2, ECA2, AT4G00905, AT4G00920, AT4G00990, AT4G03805, AT4G03815, AT4G01023, GBF2, AT4G01130, AT4G01150, AT4G01310, ATSTE24, AT4G01335, ARV2, MEE49, AT4G01570, AT4G01600,
AT4G01610, ABC1, AT4G01890, U2.9, AT4G01930, AT4G01935, AT4G02010, SYP42, AT4G02200, PARP2, AT4G04135, PMS1, AT4G02465, TOC159, AT4G02550, AT4G02555, AT4G04205, AT4G02580, AT4G02760, AT4G02880, AT4G04305, AT4G02940, AT4G03175, AT4G03180, AT4G04445,
XTH9, FH, AT4G03250, AT4G03292, AT4G03295, AT4G03298, AT4G04465, AT4G04475, AT4G04485, SYP123, AT4G04505, AT4G03360, EMB2770, AT4G03435, MIR447a, AT4G03460, AT4G03490, AT4G03500, AT4G03635, PUX4, AT4G04750, AT4G04965, AT4G05030, AT4G05040, AT4G05045,
U49.1, AT4G05055, RFNR1, AT4G05400, YAO, DDB1A, AT4G07825, AT4G08250, AT4G05425, AT4G05435, MEKK1, AT4G08730, AT4G08740, AT4G05645, AT4G05650, AT4G08868, AT4G08960, AT4G09035, AT4G09150, AT4G10070, AT4G05760, CNX7, AT4G05765, AT4G05770, DET1,
bbx23, ATHSP22.0, AT4G10420, AT4G10600, AT4G05845, 3xHMG-box1, TUF, BTI2, MPK5, AT4G11355, RHA1B, AT4G11410, AT4G11521, CRK34, AT4G05895, AT4G11547, AT4G11680, AT4G11690, HAP2, AT4G11860, AT4G05940, AT4G12382, ORC1B, AT4G12640, PSAL,
AT4G13000, AT4G13010, MHK, AT4G06010, AT4G06015, AT4G13245, AT4G13540, PRR2, AT4G13820, J20, AT4G06145, AT4G13885, PDS3, RHF1A, AT4G14272, AT4G14490, AT4G14500, KMS1, AT4G15030, AT4G15240, AT4G15245, ATB' GAMMA, U4atac, COBL7, ARA1,
AT4G16162, PHYD, FCA, AT4G16450, AT4G16500, AT4G16510, RGF6, AT4G16580, PSD1, AT4G16710, AT4G16900, AT4G16915, AT4G17010, CLPR4, UGLYAH, AT4G17085, NS1, AT4G06695, AT4G06705, AT4G17390, AT4G17410, UCH3, AT4G17610, AT4G17612, CBL1,
AT4G17650, AT4G06745, AT4G17840, AT4G18030, NCED2, AT4G18500, AT4G18501, WAVE5, AT4G18975, AT4G19045, AT4G19130, AT4G19140, ABCE2, EMB3006, AT4G19360, AT4G06895, AT4G19440, INDH, ARA7, MIR4240, AT4G06920, AT4G19860, PTAC9, EMB1895, AT4G20150,
AT4G20160, AT4G20290, AT4G20300, AT4G20330, AT4G20340, smB, AT4G20690, AT4G20700, CML42, TPP2, DDB1B, AT4G21105, AAT1, CRK27, AT4G21240, AT4G21770, AT4G21780, MSRB2, AT4G21865, AT4G22120, AT4G22240, AT4G07065, AT4G22280, AT4G22285, AT4G22350,
AT4G22360, TPPG, LDOX, PGR5-LIKE A, NYE1, PYR4, ESP, CRK11, AT4G23205, EMB1290, U1.2, AT4G23420, AT4G23440, WRKY29, AT4G07135, U1.12p, SGT1A, PPT1, NdhS, AT4G23895, AT4G23930, FtsHi1, CSLG2, AT4G24110, AT4G24320,
AT4G07260, AT4G24370, AT4G24380, AT4G24440, AT4G24550, AT4G24565, DIC2, AT4G24750, AT4G24920, AT4G25090, MC2, SRS2, PMSR4, OLEO1, AT4G25210, AT4G07375, AT4G25410, MSH3, AT4G25550, ACYB-2, AT4G25580, BETA-OHASE 1, XTR6, AT4G07465, AT4G25870,
AT4G26240, GolS6, MIR5635c, AT4G26310, AT4G26400, AT4G26410, AT4G26480, AT4G26483, AT4G26542, ATS1, AR192, AT4G26790, AT4G26830, SUMO1, AT4G26860, AT4G26870, ATRBP45C, EMB2788, AT4G27250, BBX28, AT4G07865, AT4G27510, ENODL2, AT4G27530, AT4G27585,
AT4G27740, AT4G27745, MIR828, ACBP2, AT4G07905, BGLU9, AT4G27840, AT4G27845, SLAH2, AT4G27980, AT4G28005, AT4G28010, AT4G28030, AT4G28085, AT4G08015, AT4G28180, ULT1, AT4G28200, EMB1923, NDB1, AT4G28230, AT4G28310, CKL6, XIH, AT4G29050,
emb2726, PAP2, AT4G29090, PFK1, AT4G08075, LCR27, AT4G29390, AT4G29400, AT4G29520, AT4G29530, AT4G29735, PRHA, DGK7, AT4G30600, MIR5634, AT4G30750, AT4G30760, AT4G08385, AT4G30990, AT4G31010, AT4G31070, AT4G31075, AT4G31080, AT4G31200, AT4G31210,
PBA1, AT4G31420, AT4G31430, AT4G31460, AT4G31490, AT4G31520, AT4G31530, AT4G31740, AT4G31810, PGR3, AT4G31930, AT4G08585, AT4G08595, AT4G31960, AT4G32050, Phox4, AT4G32230, AT4G32250, AT4G08665, SHS1, AT4G32460, AT4G32530, AME3, AT4G32870, ZIP9,
SQD1, AT4G33150, EIF3K, BAK1, AT4G33440, AT4G33565, AT4G33625, EX1, AT4G08805, AT4G33640, DRP3A, AT4G08835, AT4G08845, AT4G33810, AT4G33885, UGT73B1, AT4G34140, SSR16, AVA-P1, AT4G34760, AT4G34790, ROC5, XDH2, AT4G34910, APX3,
AT4G35140, AT4G35240, AT4G35295, NTL9, AT4G09235, AT4G35670, AT4G35685, STY17, NRPB1, AT4G35810, AT4G35850, AT4G35940, AT4G36010, AT4G36120, AT4G36130, AT4G09315, AT4G09325, LCB1, AT4G36515, AT4G36648, AT4G36660, AT4G36700, HAM4, AT4G36750, AT4G36770,
RCE1, GGPS1, HOS3-1, MAP1D, AT4G37280, AT4G37290, CYP81D5, AT4G37432, KAI2, AT4G37480, AT4G37510, HLS1, AT4G09515, ACA2, AT4G09555, NAGS2, AT4G09655, SQE3, AT4G37895, AT4G38010, AT4G38020, AT4G38100, FRS9, AT4G38200, AT4G38225,
AT4G38280, AT4G38380, RHS17, EXLA2, AT4G38401, AT4G38405, AT4G38410, ROPGEF1, AT4G09705, PIS2, FP6, AT4G38700, AT4G38780, AT4G38781, AT4G38790, AT4G09755, AT4G38825, BPC5, VHA-C3, AT4G38950, BBX19, VHA-A3, APL3, AT4G39380, PLS,
AT4G39404, AT4G39420, AT4G39470, CYP96A9, AT4G39520, PnsL4, AT4G39790, AT4G39795, AT4G39838, AT4G39900, AT4G39925, AT4G39930, AKN2, AT4G39952, AT4G40040, AT4G40042, AT4G40085, AT5G01010, AT5G01015, AT5G01017, AT5G01020, AT5G01215, AT5G01280, AT5G01290, AT5G00765,
AT5G01350, AT5G01445, AT5G01542, AT5G01595, BRCA2B, AT5G01650, AT5G00785, SCAR4, AT5G01850, AT5G01870, AT5G01880, AT5G01881, AT5G01910, AT5G01950, AT5G01960, AT5G02090, UNE18, FHL, AT5G02340, AT5G02360, AT5G02370, AT5G02530, AT5G02580, AT5G02720, AT5G02730,
AT5G02740, MOS11, PRR7, AT5G02815, RHL2, AT5G02960, AT5G02970, AT5G03140, DIP2, LAC11, AT5G03285, IDH-V, AT5G03350, AT5G03355, AT5G03430, AT5G03500, FBA4, HD2C, AT5G03820, AT5G03830, AT5G04270, AtRZ-1c, BTR1L, AT5G04440, DME,
AT5G04710, ADR1-L2, ACR12, AT5G04750, TOC34, AT5G05010, AT5G05085, AT5G05370, PRA1.B3, LAC12, AT5G05400, DREB2A, AL1, GCP2, AT5G01095, EGY2, AT5G05750, AT5G01115, AT5G05800, AT5G01135, AT5G01145, AT5G05990, EIF3G2, AT5G06110, AT5G06120,
AT5G06130, AT5G06210, AT5G06360, FLA17, AT5G06450, UBA 2, NF-YA10, AT5G06570, UBP12, AT5G07040, SNX2b, LAC13, AT5G01325, AT5G07152, BAG3, BON2, AT5G07340, AT5G07740, AT5G07760, AT5G07770, AT5G07940, AT5G01475, AT5G08415, AT5G08420, AT5G08480,
AT5G08505, AT5G08510, CI51, AT5G08535, AT5G08565, PDE340, AT5G08650, AT5G08660, AT5G08670, AT5G08680, AT5G01605, AT5G09380, AT5G09390, AT5G09443, AT5G09450, PELPK2, U2.5, MTHSC70-2, PMDH2, AT5G09760, AT5G09800, EMB2107, AT5G09910, AT5G09975, AT5G09976,
FD4, AT5G10010, AT5G01675, AT5G10130, AT5G10150, AT5G10160, AT5G10290, MES5, AT5G10350, GRF6, AT5G01775, AT5G01785, SNOR77, AT5G10620, AT5G01815, AT5G10700, AT5G10710, AT5G10730, AT5G10900, AT5G10910, AT5G10946, AT5G11140, AT5G11230, HY5, AT5G11330,
AT5G11340, EMF1, KEA6, AT5G11810, AT5G11900, HSP17.6A, AT5G12040, AT5G01925, AT5G12043, MED19A, AT5G12410, AT5G12440, AT5G12460, AT5G12890, CLE40, GSL12, EMB3011, AT5G13070, AT5G01955, AT5G13140, AT5G02055, AT5G13225, AT5G13230, AT5G13240, AT5G02075,
AT5G13260, SFC, AT5G13310, AT5G13520, KEG, SULTR4;1, AT5G13565, SIG4, AT5G13770, AT5G13920, TT4, AT5G13970, AT5G13980, PHT3;1, AT5G14050, AT5G14080, IMD1, AT5G14210, AT5G14260, AT5G14350, AT5G14440, AT5G14450, U2.17, U5.10, AT5G14540,
MIR398b, AT5G02265, SK13, AT5G14680, AT5G14690, AT5G14710, FDH, SAG101, AT5G15025, AT5G02335, AT5G15260, AT5G15520, BCCP2, AT5G15550, SP1L4, AT5G15640, AT5G15660, AT5G15750, AT5G02465, MIR865, AT5G15843, PCME, AT5G16200, AT5G16235, AT5G16240,
AT5G02595, SYP21, BPA1, AT5G16940, AT5G16950, AT5G17070, PEX19-2, AT5G17560, AT5G17610, AT5G17840, AT5G17900, TRP1, AT5G18140, AT5G18400, AT5G18403, AT5G18404, AT5G18430, NUFIP, CHR17, AT5G18630, AT5G18760, AT5G18770, AT5G02985, AT5G03005, TBL11,
AT5G19190, AT5G19290, CHR23, AT5G19740, AT5G19750, TUA5, RbcX2, AT5G19930, AT5G19940, HBP5, AT5G20160, Toc90, AT5G20310, TIP1, AT5G03135, EFR, AT5G03185, COPT5, AT5G20660, BGAL7, AT5G20790, AT5G03215, AT5G20950, FBX2, AT5G21050,
AT5G21070, AT5G03325, AT5G03335, AT5G22040, AT5G22210, NAC089, MIR8173, INV-E, AT5G22520, AT5G22610, AT5G22720, HTB2, TGH, NF-YB13, AT5G03585, NIC2, MIA40, AT5G23460, AT5G23470, AT5G23480, PDR2, AT5G23850, AT5G23950, AT5G24318, BIN4,
AT5G24640, AT5G24650, AT5G24710, AT5G24870, AT5G24879, AT5G24880, COL4, AT5G24970, AT5G24980, AT5G25230, AT5G25280, AT5G25320, AT5G25330, EBF2, AT5G25625, AT5G25630, AT5G04115, UGT72E3, AT5G26360, AT5G26731, AT5G26680, AT5G26622, AT5G26850, AGL93, U4.8,
U1.9, AT5G04325, AGL101, RLP53, AT5G27390, AT5G27400, AT5G27410, AT5G27460, AT5G27470, PNC2, AT5G27700, AT5G27710, AT5G04445, U1.8, U4.7, AT5G28000, WVD2, AT5G04905, AT5G28919, GolS10, PTM, AT5G35430, AT5G36002, AT5G36160, THI2.2,
TCH2, NIP4;1, RBCS2B, AT5G05785, AGL77, AT5G38840, BIM3, AT5G05875, UDG4, GNL1, SGR4, AT5G40190, DEG9, UMAMIT40, AT5G40250, U6acat, AT5G40400, OLEO2, UPM1, TOM20-4, AT5G41071, AT5G41510, AT5G41640, AT5G41650, AT5G41690,
AT5G41763, AT5G41960, VAR1, AT5G42290, AT5G42700, U2AF35B, AT5G42825, SCP2, AT5G42895, AT5G42955, AT5G43260, AT5G06505, AT5G06515, AT5G43440, AT5G43620, AT5G43660, AT5G44060, AT5G44063, AT5G44170, AT5G44230, ALA2, AT5G44320, AT5G44330, AT5G44440, MORF4,
AT5G45360, UMAMIT1, CLPP4, AT5G45469, AT5G45472, AT5G06745, AT5G45730, AT5G46070, MCM3, AT5G46510, AT5G46720, AT5G46850, LIL3:2, BI1, AT5G47190, RAB1A, RPS19, AT5G47400, AT5G47455, AT5G47490, AT5G47600, AT5G07015, AT5G47635, NF-YB2, TRM10,
AT5G47690, AT5G47730, AT5G47740, CCR4, AT5G47860, AT5G47900, AT5G47930, GFA2, AT5G48040, AT5G07095, AT5G07105, AT5G07115, AT5G07125, DIR1, CB5-D, LATE, AT5G07295, HCT, OVA2, AT5G49040, AT5G49050, AT5G07325, AT5G49060, AT5G49138, AT5G49305,
AT5G49430, AT5G49435, AT5G49500, PFD3, AAP6, AT5G07455, AT5G49760, AT5G49770, AT5G49950, AT5G50000, AT5G07555, AT5G50310, AT5G50740, AT5G51110, PABN1, AT5G07725, AT5G07735, AT5G51170, SNOR30, AT5G51190, ATTPPA, AT5G51580, AT5G51585, PBS2, AT5G51730,
AT5G51795, AT5G51830, AT5G51900, AT5G51910, AT5G51915, EDA41, FIB1, AT5G52550, USP, BETA-OHASE 2, AT5G52580, AT5G52620, MEF1, AT5G52815, AT5G52820, AT5G52930, AT5G53020, AT5G53045, AT5G53048, AT5G53080, AT5G07955, AT5G53220, AT5G53440, ORG1, U3B,
AT5G08095, HB52, AT5G54020, U5.11, MAMI, RPL24, RAT5, AT5G54720, PDC2, AT5G54970, AT5G54990, FIP2, PPX2, AT5G55670, HSP81-2, AT5G56260, AT5G56310, AT5G08495, AT5G08515, AT5G08525, PSL4, AT5G56365, PFK7, ILL1, AT5G56880,
AT5G56900, AT5G56910, ckl12, LUT2, AT5G57080, AT5G57300, VLN5, AT5G57500, AT5G57570, AT5G08725, CIPK21, AT5G57640, AT5G57750, AT5G57760, AT5G57890, AT5G57950, TIL, AT5G58090, AT5G58100, ROS3, PHOT2, AT5G58150, AT5G58160, FHIT, EMB3143,
SIP1, EXO70B1, SNX2a, AT5G58450, AT5G58480, AT5G58490, FOLK, AT5G58610, OTP80, AT5G59500, AT5G59613, AT5G59616, AT5G59662, AT5G08935, AT5G59840, AT5G59850, AT5G59860, AT5G59900, HTB4, AT5G08945, AT5G59970, GAF1, AT5G59990, AT5G60000, AT5G60010,
AT5G60030, NRPC1, AT5G60160, AT5G60170, ALP, AT5G60460, AT5G60700, ABCF1, AT5G60800, AT5G60966, AT5G60980, PDCB1, AT5G61140, AT5G61450, U2.7, MIM, AT5G61470, AT5G61490, AT5G61710, SLK2, BAG2, ZIP12, AT5G09060, AT5G09065, AT5G09070,
TUB2, PEX14, AT5G09090, AT5G62950, FOLB2, AT5G09125, AT5G09130, EMB2759, AT5G63120, AT5G63130, emb2746, AT5G63500, GAMMA CAL1, AT5G09170, ARI15, DGK2, AT5G63830, RSW3, FCLY, TOP3A, RGLG3, SAL1, XYP1, AT5G64090, EXL2,
DIT2.1, GCH, AT5G09190, AT5G64450, HAM1, AT5G09255, ABR1, AT5G09295, MAF4, MAF5, ACX2, AT5G65120, PLAT3, SDH2-3, AT5G65250, AT5G09335, GRF8, AT5G65440, AT5G65445, UBP17, AT5G65560, AT5G65570, AT5G09415, AT5G09435, AT5G65685,
AT5G65740, AT5G65750, ATBCAT-5, AT5G65820, ACR1, CHY1, AT5G65950, AT5G65960, AT5G65990, ATSAC1B, AKRP, AT5G66060, AT5G66180, CPK28, AT5G66250, AT5G66290, AT5G66310, AT5G66330, AT5G66340, DIM1B, PLP3b, AT5G66430, AT5G66558, AT5G66562, AT5G66564,
AT5G66567, AT5G09635, AT5G66600, DAR3, UGT72E2, AT5G09775, AT5G66820, AT5G66900, AT5G66985, AT5G67090, AT5G67140, EB1C, AT5G09855, AT5G09865, AT5G09875, CKA1, AT5G67385, AT5G67488, AT5G67490, VDAC2, AT5G67550, ARLA1D, AT5G09955, AT5G67640, AT5G09965,
ATMG01160, atp6-2
